GO0070265 necrotic cell death
Mus musculus, miEAA, miRWalk GO mature

microRNAs (8):
- mmu-mir-483
- mmu-miR-124-3p
- mmu-miR-134-5p
- mmu-miR-155-5p
- mmu-miR-351-5p
- mmu-miR-125b-5p
- mmu-miR-21a-5p
- mmu-miR-298-5p
